GO term: oxidative demethylation
Species: Homo sapiens
Database: Gene Ontology annotations
Description: The process of removing one or more methyl groups from a molecule, involving the oxidation (i.e. electron loss) of one or more atoms in the substrate.
Identifier: GO:0070989
Parent terms: is a demethylation
Child terms with annotated genes: oxidative RNA demethylation (3)
Aspect: biological process
Evidence codes: IBA biological aspect of ancestor; IDA direct assay; IEA electronic annotation

Genes annotated directly (8):
- CYP3A5 (cytochrome P450 family 3 subfamily A member 5): involved in, IDA PMID:15039299; IBA; IEA
- CYP3A4 (cytochrome P450 family 3 subfamily A member 4): involved in, IDA PMID:15039299; IDA PMID:18619574; IBA; IEA
- CYP2D6 (cytochrome P450 family 2 subfamily D member 6 (gene/pseudogene)): involved in, IDA PMID:15039299; IDA PMID:19438707
- CYP3A7 (cytochrome P450 family 3 subfamily A member 7): involved in, IBA
- CYP2C9 (cytochrome P450 family 2 subfamily C member 9): involved in, IDA PMID:18619574
- CYP1A2 (cytochrome P450 family 1 subfamily A member 2): involved in, IDA PMID:18619574
- CYP2C8 (cytochrome P450 family 2 subfamily C member 8): involved in, IDA PMID:18619574
- CYP3A43 (cytochrome P450 family 3 subfamily A member 43): involved in, IBA

Further genes annotated to more specific terms (3):
JMJD6, ALKBH1, ALKBH7
